Organism: Homo sapiens
Source: GenCC gene-disease validity submissions

Genes (1):
- RASGRP1 (RAS guanyl releasing protein 1): definitive (autosomal recessive, ClinGen) PMID:11017103 PMID:27776107; strong (autosomal recessive, Labcorp Genetics (formerly Invitae)) PMID:11017103 PMID:27776107; strong (autosomal recessive, PanelApp Australia) PMID:17675473 PMID:28822832; supportive (autosomal recessive, Orphanet) PMID:28822832 PMID:29282224

Disease: immunodeficiency 64
Identifier: MONDO:0032803
